Organism: Homo sapiens
Source: DISEASES (Jensen lab), experiments channel; confidence from 1 to 5

Genes annotated directly (1):
- PDGFRA (platelet derived growth factor receptor alpha): confidence 1, TIGA

Genes annotated directly: confidence 2, TIGA (13):
ARL16, CCDC137, FAAP100, HERC2, HGS, MRPL12, NPLOC4, OCA2, OXLD1, PDE6G, SLC25A10, SLC30A10, TSPAN10

Term: corneal disease
An eye disease that affects the cornea, which is the transparent surface of the eye that assists in light refraction.
Identifier: DOID:10124
Synonyms: corneal diseases
Parent terms: is a eye disease
